MP_ABNORMAL_LUNG_LOBE_MORPHOLOGY
Mus musculus, MSigDB 2026.2.Mm, Mammalian Phenotype Ontology

any structural anomaly of any of the anatomically and functionally distinct subunits (lobes) comprising the left or right lung, where each lobe receives air from its own secondary bronchus and is separated from it neighbors by one or more fissures (walls of connective tissue)

Exact source: MP:0010975

Members (33):
Adamts18, Adcy9, Celsr1, Chtop, Cited2, Dnaaf11, Dnah11, Dync2h1, Fendrr, Fgf18, Fgfr2, Foxf1, Fras1, Frem1, Fstl1, Gli2, Gli3, Grhl2, Ift74, Itga8, Kif7, Mks1, Nat8f5, Pierce1, Ptk7,
Scrib, Sec24b, Shh, Sinhcaf, Tcf21, Unk, Vangl2, Zfpm2
